# peptidase inhibitor complex

Organism: Sus scrofa
Source: Gene Ontology annotations
Aspect: cellular component
Evidence codes: IEA electronic annotation

A protein complex which is capable of peptidase inhibitor activity.

Genes annotated directly (2):
- SERPINE1 (serpin family E member 1): part of, IEA
- VTN (vitronectin): part of, IEA

Further genes annotated to more specific terms (5):
KLK8, MMP2, PLAT, SERPINA5, XIAP

Identifier: GO:1904090
Parent terms: is a protein-containing complex
Child terms with annotated genes: protease inhibitor complex (6)
